Gene set: PMC8933915-12935 2022 2542 MOESM7 ESM.xlsx-MET GS-Unnamed 13 MET
Species: Homo sapiens
Database: Enrichr library Rummagene kinases
Study: PMC8933915
Set type: gene sets mined from supplementary tables of open-access papers
Resource: https://rummagene.com/

Genes (152):
ABCE1, AGGF1, ALMS1, AMD1, ANAPC7, ARHGEF10, ASPM, ATAD5, ATPSCKMT, BRIP1, CCDC138, CCDC88A, CCT6A, CDC25A, CDHR3, CDK13, CHAF1B, CHRNA5, CHURC1-FNTB, CILK1, CLSPN, CTR9, CUL1, CUL3, DENND2A,
DHRS13, DHX9, DNAJA1, DRGX, E2F8, EDRF1, EIF4A3, EML5, ESF1, FBXO43, FEN1, FNTB, FUS, GPATCH4, H4C1, H4C11, H4C12, H4C13, H4C14, H4C15, H4C16, H4C2, H4C3, H4C4, H4C5,
H4C6, H4C8, H4C9, HSPH1, KIF11, KIF15, KPNB1, LMNB1, LRRC37A, LRRC37A2, LRRC37A3, LRRC37B, LRRCC1, MCM3, MDN1, MGME1, MKI67, MPHOSPH8, MTERF2, N4BP1, NAIP, NCOA6, NDUFA10, NEXN, NKRF,
NSUN2, NSUN6, NT5DC2, NUP214, PAXIP1, PCNA, PCNX3, PDE3B, PDSS1, PHAX, PHF14, PHTF1, POLE, POM121, POM121B, POM121C, PPID, PPP6R3, PPRC1, PRKACB, PTK2, PUS7, RBBP6, RBM45, REV3L,
RFX7, RHOU, RIC8B, RIF1, SACS, SAFB, SERTAD4, SFPQ, SLC10A5, SLC12A2, SLC25A13, SLC35F5, SMC2, SMCHD1, SNRNP35, SNRPD1, SOS1, SPATS2L, STXBP5, SUV39H2, SUZ12, SYNCRIP, TAS2R10, TAS2R14, TAS2R19,
TAS2R20, TAS2R30, TAS2R31, TAS2R33, TAS2R36, TAS2R43, TAS2R45, TAS2R46, TAS2R50, TASOR, TCERG1, TIMM21, TM2D3, TMEM138, TMEM184C, TRAPPC12, TRMT10C, TRMU, TUBD1, UBN1, UHRF1, USP9X, WDR76, YEATS4, YLPM1,
ZDHHC3, ZHX1
